PMC5099888-srep36303-s2.xls-Top 50 Up-Table S1 The Top 50 Genes Upregulated In SG Clone C2
Homo sapiens, Enrichr library Rummagene signatures

Study: PMC5099888
Set type: gene sets mined from supplementary tables of open-access papers
Resource: https://rummagene.com/

Labelled up (55):
IARS1, CSE1L, FBLN2, PI16, ADAM33, BEX1, ASNS, SCUBE3, ITGAV, CPE, ATF5, KIF2C, CMIP, MMP1, FGF16, HSP90AB3P, HSP90AB1, TRIP12, EMILIN2, AKR1C3, AKR1C4, CYBRD1, PRSS2, SPON2, APLP2,
IGFBP5, PTGIS, RGS4, RPSA2, BEX2, PRSS3P2, S100A4, CRLF1, CD164, F3, F2R, KRT14, AKR1C2, ARCN1, RELN, DIAPH3, PRSS3, DBNDD2, CTNNA1, OSR2, PRSS1, STXBP2, SECTM1, CD36, WNT2,
NONO, VCAN, RPSA, MASP1, AKR1C1
